Gene list: Influenza infection
Species: Homo sapiens
Database: Enrichr library BioPlanet 2019
Set type: genes taking part in a curated pathway
Resource: https://tripod.nih.gov/bioplanet/

Genes (142):
AAAS, CALR, CANX, CLTA, CLTC, CPSF4, DNAJC3, EIF2AK2, FAU, GRSF1, GTF2F1, GTF2F2, HSP90AA1, HSPA1A, IPO5, KPNA1, KPNB1, NUP107, NUP133, NUP153, NUP155, NUP160, NUP188, NUP205, NUP210,
NUP214, NUP35, NUP37, NUP42, NUP43, NUP50, NUP54, NUP58, NUP62, NUP85, NUP88, NUP93, NUP98, PABPN1, POLR2A, POLR2B, POLR2C, POLR2D, POLR2E, POLR2F, POLR2G, POLR2H, POLR2I, POLR2J, POLR2K,
POLR2L, POM121, RAE1, RAN, RANBP2, RPL10, RPL10A, RPL11, RPL12, RPL13, RPL13A, RPL14, RPL15, RPL17, RPL18, RPL18A, RPL19, RPL21, RPL22, RPL23, RPL23A, RPL24, RPL26, RPL26L1, RPL27,
RPL27A, RPL28, RPL29, RPL3, RPL30, RPL31, RPL32, RPL34, RPL35, RPL35A, RPL36, RPL36A, RPL37, RPL37A, RPL38, RPL39, RPL3L, RPL4, RPL41, RPL5, RPL6, RPL7, RPL7A, RPL8, RPL9,
RPLP0, RPLP1, RPLP2, RPS10, RPS11, RPS12, RPS13, RPS14, RPS15, RPS15A, RPS16, RPS17, RPS18, RPS19, RPS2, RPS20, RPS21, RPS23, RPS24, RPS25, RPS26, RPS27, RPS27A, RPS28, RPS29,
RPS3, RPS3A, RPS4X, RPS4Y1, RPS5, RPS6, RPS7, RPS8, RPS9, RPSA, SEH1L, SLC25A6, TGFB1, TPR, UBA52, XK, XPO1
